heart septal defect
Homo sapiens, Harmonizome dataset DISEASES Curated Gene-Disease Association Evidence Scores

Set type: disease
Association: gene-disease associations by integrating evidence from manual literature curation
Measurement: association by literature curation

Genes (8):
ACTC1 CITED2 GATA4 GATA6 MYH6 NKX2-5 TBX20 TLL1
